GO term: mitochondrial membrane
Species: Candida albicans SC5314
Database: Gene Ontology annotations
Description: Either of the lipid bilayers that surround the mitochondrion and form the mitochondrial envelope.
Identifier: GO:0031966
Parent terms: is a organelle membrane; part of mitochondrial envelope
Child terms with annotated genes: mitochondrial outer membrane (29); mitochondrial inner membrane (91)
Aspect: cellular component
Evidence codes: IBA biological aspect of ancestor; IDA direct assay; IEA electronic annotation

Genes annotated directly (2):
- COX2 (cytochrome oxidase subunit 2): located in, IEA | is active in, IBA
- SLP2 (Slp2p): located in, IDA PMID:39641539

Genes annotated directly: located in, IEA (4):
PEL1 CAALFM_CR10760CA CAALFM_C502040WA MSS51

Genes annotated directly: is active in, IBA (8):
- AIF1
- CAALFM_C108470WA (uncharacterized protein)
- CAALFM_C208100WA (uncharacterized protein)
- CAALFM_C403190WA (uncharacterized protein)
- CPD2
- MRS4 (Fe(2+) transporter)
- SDH2 (succinate dehydrogenase iron-sulfur protein subunit)
- TAZ1 (lysophosphatidylcholine acyltransferase)

Further genes annotated to more specific terms (118):
TOM70, TIM12, MDL1, CAALFM_CR08130WA, CAALFM_C301170WA, TIM22, PAM18, CAALFM_C306050CA, SHE9, MDM12, VPS13, CAALFM_C701600WA, CAALFM_C404130WA, CAALFM_CR00890CA, TIM21, CAALFM_C500350CA, CAALFM_C403320WA, CAALFM_C700120WA, FZO1, C3_03130C_A, CAALFM_C501960CA, CAALFM_C302030WA, ATM1, POR1, CAALFM_CR08610WA,
TOM22, CAALFM_C203460CA, CAALFM_C101490WA, MDM10, CAALFM_C100460WA, ATP3, CAALFM_C208690CA, MCP1, MIR1, TOM7, CAALFM_C301680CA, CAALFM_C704090CA, CAALFM_C603390WA, SAM37, CAALFM_C206750CA, COX11, TOM40, CAALFM_C206520CA, CAALFM_CR03620CA, YIM1, RIP1, MGE1, OAC1, CAALFM_CR09590WA, PET9,
IMP1, CAALFM_CR03860CA, MRS2, NUC2, CAALFM_C206260WA, CAALFM_C700380WA, CAALFM_CR03640CA, CAALFM_C501490CA, CAALFM_C501290CA, CAALFM_C109060CA, OMA1, CAALFM_C200700WA, HEM14, TIM17, TOM20, MIM1, CAALFM_C105490CA, CAALFM_CR10600CA, AOX1, CAALFM_CR05480WA, CAALFM_C504620CA, BNA4, MMM1, CAALFM_C111760CA, CAALFM_C208060WA,
PAM17, CAALFM_C600490WA, CTN1, ATP4, CAALFM_C303510CA, PET100, HSP60, CAALFM_CR10420WA, AFG3, CAALFM_CR03530WA, CAALFM_C603130WA, CAALFM_C302620CA, CAALFM_C500280CA, URA1, TIM50, MDJ2, AGC1, PAM16, SAM51, YME1, CAALFM_C102490CA, YDJ1, MDM34, TIM23, TIM44,
CAALFM_CR07370WA, CAALFM_C102960CA, SAM50, MDL2, ATP7, CAALFM_C209590CA, CAALFM_C109470CA, IMP2, TIM10, CAALFM_C602150CA, PRP13, TIM9, COX15, CAALFM_C701610WA, LEU5, CAALFM_CR05970CA, CAALFM_C403750CA, GEM1
